USP15 (Homo sapiens): relations recorded in curated interaction databases

USP15 interacts with ACBD3 (BioGRID) [PMID 35831314]; ACTB (BioGRID) [PMID 31952546]; ACTR1A (BioGRID) [PMID 35831314]; ACVR1 (BioGRID) [PMID 24850914]; ADRM1 (BioGRID) [PMID 28276505]; ADSL (IntAct/BioGRID) [PMID 19615732, 27684187]; AICDA (BioGRID) [PMID 34983926]; AKAP7 (BioGRID) [PMID 28276505, 33961781]; ALB (BioGRID) [PMID 32671073]; ALDH18A1 (BioGRID) [PMID 33378683]; ALDOA (IntAct/BioGRID) [PMID 19615732]; AMBP (BioGRID) [PMID 31952546]; ANAPC1 (BioGRID) [PMID 26884171]; ANK3 (IntAct/BioGRID) [PMID 27173435]; ANKHD1 (BioGRID) [PMID 35831314]; AP2M1 (BioGRID) [PMID 33378683]; APC (BioGRID) [PMID 36445120]; APOA1 (BioGRID) [PMID 31952546]; ARHGAP36 (IntAct/BioGRID) [PMID 32203420]; ASAH1 (BioGRID) [PMID 35831314]; ASH2L (BioGRID) [PMID 35831314]; ATF1 (BioGRID) [PMID 33378683]; ATG2B (IntAct/BioGRID) [PMID 27173435]; ATL3 (IntAct/BioGRID) [PMID 26496610]; ATP5F1A (BioGRID) [PMID 31952546].
USP15 interacts with AXIN1 (BioGRID) [PMID 26884171]; BAG6 (IntAct/BioGRID) [PMID 26496610]; BAP1 (BioGRID) [PMID 22626734]; BARD1 (BioGRID) [PMID 30874560]; BCAT1 (BioGRID) [PMID 26186194]; BCR (IntAct/BioGRID) [PMID 27173435]; BECN1 (BioGRID) [PMID 35422093]; BICD2 (BioGRID) [PMID 28718761]; BIRC2 (IntAct/BioGRID) [PMID 23524849]; BIRC3 (IntAct/BioGRID) [PMID 23524849]; BMI1 (BioGRID) [PMID 31921558]; BMPR1A (BioGRID) [PMID 24850914]; BMPR1B (BioGRID) [PMID 24850914]; BRAP (BioGRID) [PMID 23105109]; BTRC (BioGRID) [PMID 26884171]; BZW1 (BioGRID) [PMID 35831314]; C4A (BioGRID) [PMID 29299163]; CALML3 (IntAct/BioGRID) [PMID 19615732]; CAND1 (IntAct/BioGRID) [PMID 21145461]; CARD9 (IntAct/BioGRID) [PMID 25416956, 31515488, 33093067]; CASP6 (BioGRID) [PMID 31952546]; CBR1 (DIP) [PMID 21209336]; CCAR2 (BioGRID) [PMID 33378683]; CCDC57 (IntAct/BioGRID) [PMID 25416956]; CCDC6 (BioGRID) [PMID 33961781].
USP15 interacts with CCNF (BioGRID) [PMID 36114006]; CD40 (IntAct/BioGRID) [PMID 17353931]; CDC37 (BioGRID) [PMID 28276505]; CDC73 (BioGRID) [PMID 35742816]; CDH1 (BioGRID) [PMID 25468996]; CDK11A (IntAct/BioGRID) [PMID 27173435]; CFLAR (IntAct) [PMID 17353931]; CFTR (IntAct) [PMID 36012204]; CHD4 (BioGRID) [PMID 35831314]; CHMP2A (BioGRID) [PMID 33378683]; CHMP4A (BioGRID) [PMID 33378683]; CKB (IntAct/BioGRID) [PMID 19615732]; COPS3 (BioGRID) [PMID 35831314]; COPS5 (IntAct/BioGRID) [PMID 21145461]; COPS7A (BioGRID) [PMID 27833851]; COPS7B (BioGRID) [PMID 27833851]; CS (BioGRID) [PMID 28276505]; CSE1L (DIP) [PMID 21209336]; CSNK1A1 (BioGRID) [PMID 34583995]; CSTF1 (IntAct/BioGRID) [PMID 19615732]; CTC1 (BioGRID) [PMID 33961781]; CTCF (BioGRID) [PMID 35831314]; CTNNB1 (BioGRID) [PMID 26884171, 30323974]; CTTNBP2 (BioGRID) [PMID 29299163]; CTTNBP2NL (BioGRID) [PMID 29299163].
USP15 interacts with CTU1 (DIP) [PMID 21209336]; CUL3 (IntAct/BioGRID) [PMID 21145461, 35563538]; CUL4B (IntAct/BioGRID) [PMID 21145461, 34026424]; CYB561A3 (BioGRID) [PMID 23146885]; CYLD (BioGRID) [PMID 27591049]; DCAF15 (BioGRID) [PMID 31452512]; DCD (BioGRID) [PMID 31952546]; DCTN1 (BioGRID) [PMID 35831314]; DCTN2 (BioGRID) [PMID 35831314]; DCTN4 (BioGRID) [PMID 35831314]; DDB1 (BioGRID) [PMID 35831314]; DDX3X (BioGRID) [PMID 33378683]; DDX6 (DIP) [PMID 21209336]; DEK (BioGRID) [PMID 35831314]; DFFA (IntAct/BioGRID) [PMID 17353931]; DGKG (BioGRID) [PMID 33961781]; DLAT (BioGRID) [PMID 33378683]; DMWD (IntAct) [PMID 32814053]; DNAJA1 (BioGRID) [PMID 35831314]; DNAJA2 (BioGRID) [PMID 35831314]; DNAJC10 (BioGRID) [PMID 28276505]; DNM1L (BioGRID) [PMID 29299163]; DOK2 (IntAct/BioGRID) [PMID 31980649]; DYNC1H1 (BioGRID) [PMID 35831314]; ECHS1 (BioGRID) [PMID 26186194, 28276505].
USP15 interacts with EEF1A1 (BioGRID) [PMID 31952546]; EEF2 (BioGRID) [PMID 32671073]; EEF2KMT (BioGRID) [PMID 26186194]; EGLN3 (BioGRID) [PMID 26972000]; EIF4A1 (BioGRID) [PMID 32671073]; ELP1 (DIP) [PMID 21209336]; EML4 (BioGRID) [PMID 35831314]; EPS15L1 (IntAct/BioGRID) [PMID 27173435]; FABP4 (IntAct/BioGRID) [PMID 19615732]; FAM107A (IntAct) [PMID 17353931]; FAM98A (BioGRID) [PMID 28276505]; FBXO45 (BioGRID) [PMID 28276505]; FERMT3 (IntAct/BioGRID) [PMID 26496610]; FHL1 (BioGRID) [PMID 21219870]; FKBP5 (BioGRID) [PMID 33135363]; FLII (BioGRID) [PMID 35831314]; FLNA (BioGRID) [PMID 32671073]; FN1 (IntAct/BioGRID) [PMID 19738201]; FNBP1 (BioGRID) [PMID 35831314]; FUS (BioGRID) [PMID 33378683]; GAPVD1 (IntAct/BioGRID) [PMID 27173435]; GBF1 (BioGRID) [PMID 31519766]; GEMIN4 (IntAct/BioGRID) [PMID 32296183]; GEMIN5 (BioGRID) [PMID 35831314]; GLUL (BioGRID) [PMID 29299163, 33378683, 34583995].
USP15 interacts with GOLGA2 (IntAct/BioGRID) [PMID 28276505, 32296183]; GOLGA3 (BioGRID) [PMID 35831314]; GOLGA6A (IntAct/BioGRID) [PMID 32296183]; GPS1 (BioGRID) [PMID 35831314]; GRK5 (BioGRID) [PMID 22952844]; GSPT1 (BioGRID) [PMID 34583995]; GTF3C2 (IntAct/BioGRID) [PMID 27173435]; GTF3C4 (IntAct/BioGRID) [PMID 27173435]; H2AC20 (BioGRID) [PMID 24526689]; H2BC21 (BioGRID) [PMID 24526689]; H3-3A (BioGRID) [PMID 35831314]; H3-3B (BioGRID) [PMID 35831314]; H4C1 (BioGRID) [PMID 31952546]; H4C11 (BioGRID) [PMID 31952546]; H4C12 (BioGRID) [PMID 31952546]; H4C13 (BioGRID) [PMID 31952546]; H4C14 (BioGRID) [PMID 31952546]; H4C15 (BioGRID) [PMID 31952546]; H4C16 (BioGRID) [PMID 31952546]; H4C2 (BioGRID) [PMID 31952546]; H4C3 (BioGRID) [PMID 31952546]; H4C4 (BioGRID) [PMID 31952546]; H4C5 (BioGRID) [PMID 31952546]; H4C6 (BioGRID) [PMID 31952546]; H4C8 (BioGRID) [PMID 31952546].
USP15 interacts with H4C9 (BioGRID) [PMID 31952546]; HADHB (BioGRID) [PMID 35831314]; HAPSTR1 (BioGRID) [PMID 35776542]; HDAC1 (BioGRID) [PMID 35831314]; HDAC2 (BioGRID) [PMID 35831314]; HECTD1 (BioGRID) [PMID 29299163]; HERC1 (BioGRID) [PMID 28276505]; HMG20B (BioGRID) [PMID 22939629]; HNF4A (BIND) [PMID 14988562]; HNRNPC (BioGRID) [PMID 35831314]; HNRNPL (BioGRID) [PMID 28611215]; HNRNPU (BioGRID) [PMID 35831314]; HSF1 (IntAct/BioGRID) [PMID 27173435]; HSP90AB1 (BioGRID) [PMID 31952546]; HSPA8 (BioGRID) [PMID 35831314]; HSPA9 (BioGRID) [PMID 31952546]; HUWE1 (BioGRID) [PMID 25147182]; ID1 (IntAct/BioGRID) [PMID 26496610]; IFI16 (BioGRID) [PMID 31665637]; IL1R2 (BioGRID) [PMID 31921558]; IMPDH2 (BioGRID) [PMID 34079125]; INCA1 (IntAct) [PMID 21750715]; IQGAP1 (BioGRID) [PMID 35831314]; IRS2 (BioGRID) [PMID 28126338]; IVNS1ABP (IntAct/BioGRID) [PMID 27173435].
USP15 interacts with JOSD1 (BioGRID) [PMID 22626734]; KBTBD4 (BioGRID) [PMID 33417871]; KCNJ2 (BioGRID) [PMID 29549164]; KDM1A (BioGRID) [PMID 35831314]; KEAP1 (BioGRID) [PMID 23727018]; KHDRBS1 (BioGRID) [PMID 35831314]; KIF15 (BioGRID) [PMID 29299163, 33378683]; KIF7 (BioGRID) [PMID 33961781]; KPNA2 (BioGRID) [PMID 28276505, 35831314]; KRT16 (BioGRID) [PMID 32671073]; KRT31 (IntAct/BioGRID) [PMID 19615732]; KRT33B (IntAct/BioGRID) [PMID 19615732]; KRT34 (IntAct/BioGRID) [PMID 19615732]; KRT35 (BioGRID) [PMID 19615732]; KRT81 (IntAct/BioGRID) [PMID 19615732]; KRT85 (IntAct/BioGRID) [PMID 19615732]; LARP7 (BioGRID) [PMID 28276505]; LASP1 (BioGRID) [PMID 32671073]; LATS1 (BioGRID) [PMID 35941108]; LGALS7 (IntAct/BioGRID) [PMID 19615732]; LGALS7B (IntAct/BioGRID) [PMID 19615732]; LMNA (IntAct/BioGRID) [PMID 22412018, 32814053]; LRPPRC (BioGRID) [PMID 35831314]; LRRC15 (IntAct/BioGRID) [PMID 19615732]; LRRFIP1 (BioGRID) [PMID 35831314].
USP15 interacts with LRRK2 (IntAct/BioGRID) [PMID 31046837]; LSM2 (IntAct/BioGRID) [PMID 19615732, 28276505]; LSM3 (BioGRID) [PMID 28276505]; LSM4 (IntAct/BioGRID) [PMID 19615732, 28276505]; LSM6 (IntAct/BioGRID) [PMID 19615732, 28276505]; LSM7 (BioGRID) [PMID 28276505]; LSM8 (IntAct/BioGRID) [PMID 19615732, 28276505]; MACROH2A1 (BioGRID) [PMID 32671073]; MAD1L1 (IntAct/BioGRID) [PMID 25416956, 32296183]; MAP3K7 (BioGRID) [PMID 31903660]; MAPT (IntAct) [PMID 35063084]; MATR3 (BioGRID) [PMID 35831314]; MCM2 (IntAct/BioGRID) [PMID 27173435]; MCM4 (IntAct/BioGRID) [PMID 27173435]; MCM5 (BioGRID) [PMID 33378683]; MCM6 (IntAct/BioGRID) [PMID 27173435]; MCM7 (IntAct/BioGRID) [PMID 27173435]; MDC1 (BioGRID) [PMID 30874560]; MDM2 (BioGRID) [PMID 27893708]; ME2 (IntAct) [PMID 17353931]; MED4 (IntAct/BioGRID) [PMID 25281560]; MEPCE (IntAct/BioGRID) [PMID 19615732, 33961781]; MFAP4 (BioGRID) [PMID 33378683]; MIB1 (BioGRID) [PMID 31462741]; MKNK2 (IntAct/BioGRID) [PMID 26496610].
USP15 interacts with MOB3C (BioGRID) [PMID 37536630]; MOCS3 (DIP) [PMID 21209336]; MOS (BioGRID) [PMID 31952546]; MRPL34 (BioGRID) [PMID 32671073]; MRPS16 (BioGRID) [PMID 33378683]; MRPS22 (BioGRID) [PMID 33378683]; MRPS34 (BioGRID) [PMID 33378683]; MRPS7 (BioGRID) [PMID 33378683]; MSH6 (BioGRID) [PMID 35831314]; MSR1 (BioGRID) [PMID 36342281]; MTA2 (BioGRID) [PMID 35831314]; MYCBP2 (BioGRID) [PMID 28276505]; MYH10 (BioGRID) [PMID 31952546, 35831314]; MYH2 (IntAct/BioGRID) [PMID 19615732]; MYH4 (IntAct/BioGRID) [PMID 19615732]; MYH9 (BioGRID) [PMID 35831314]; NAGK (BioGRID) [PMID 33961781]; NASP (BioGRID) [PMID 35831314]; NCAPD2 (BioGRID) [PMID 35831314]; NCAPG (BioGRID) [PMID 35831314]; NCAPH (BioGRID) [PMID 35831314]; NEK10 (BioGRID) [PMID 31952546]; NEURL4 (IntAct) [PMID 29426014]; NFE2L1 (BioGRID) [PMID 27416755]; NFX1 (BioGRID) [PMID 31059266].
USP15 interacts with NOP53 (IntAct/BioGRID) [PMID 27824081]; NOTCH1 (IntAct/BioGRID) [PMID 23022380]; NPM1 (BioGRID) [PMID 23402259]; NSUN2 (DIP) [PMID 21209336]; NTRK1 (BioGRID) [PMID 25921289]; NUP160 (DIP) [PMID 21209336]; NUSAP1 (BioGRID) [PMID 22863883]; NXF1 (DIP/BioGRID) [PMID 21209336, 22658674]; ORC3 (BioGRID) [PMID 33961781]; OSBPL3 (BioGRID) [PMID 29299163]; OTUB1 (BioGRID) [PMID 22626734]; PAGE4 (BioGRID) [PMID 32698014]; PBX4 (BioGRID) [PMID 33961781]; PDHX (BioGRID) [PMID 33378683]; PGAM2 (IntAct/BioGRID) [PMID 19615732]; PHB1 (BioGRID) [PMID 28276505]; PHB2 (IntAct/BioGRID) [PMID 17353931, 28276505]; PHF7 (BioGRID) [PMID 23105109]; PHLPP1 (BioGRID) [PMID 33397691]; PIBF1 (BioGRID) [PMID 32296183]; PKP4 (BioGRID) [PMID 33961781]; PLA2G2A (BioGRID) [PMID 22118674]; PLEKHA4 (BioGRID) [PMID 31091453]; PLIN2 (BioGRID) [PMID 30626683]; PLK1 (IntAct/BioGRID) [PMID 27173435].
USP15 interacts with PLOD2 (BioGRID) [PMID 22863883]; POU5F1 (BioGRID) [PMID 26687479]; PPIH (IntAct/BioGRID) [PMID 19615732, 28276505]; PPP1R12A (BioGRID) [PMID 35831314]; PPP2R1A (BioGRID) [PMID 35831314]; PPP2R5A (BioGRID) [PMID 33961781]; PPP2R5B (BioGRID) [PMID 33961781]; PPP4R2 (IntAct/BioGRID) [PMID 27173435]; PPP4R3A (IntAct/BioGRID) [PMID 27173435, 35831314]; PPP6R3 (BioGRID) [PMID 35831314]; PRDX1 (BioGRID) [PMID 31952546]; PRKCI (BioGRID) [PMID 35831314]; PRKCSH (BioGRID) [PMID 35831314]; PRKN (BioGRID) [PMID 31432739]; PRMT1 (BioGRID) [PMID 35831314]; PRMT5 (BioGRID) [PMID 35831314]; PRNP (BioGRID) [PMID 36543142]; PRPF3 (IntAct/BioGRID) [PMID 19615732, 28276505, 33961781]; PRPF31 (IntAct/BioGRID) [PMID 19615732, 28088760]; PRPF4 (IntAct/BioGRID) [PMID 19615732, 28276505]; PRPSAP1 (BioGRID) [PMID 28276505]; PRPSAP2 (BioGRID) [PMID 28276505]; PSMA1 (BioGRID) [PMID 28276505]; PSMB1 (BioGRID) [PMID 28276505]; PSMB2 (BioGRID) [PMID 28276505].
USP15 interacts with PSMB4 (BioGRID) [PMID 28276505]; PSMB7 (BioGRID) [PMID 28276505]; PSMB9 (IntAct/BioGRID) [PMID 26186194, 28514442, 33961781]; PSMC2 (BioGRID) [PMID 28276505]; PSMC5 (BioGRID) [PMID 28276505]; PSMD1 (BioGRID) [PMID 28276505]; PSMD11 (IntAct/BioGRID) [PMID 19615732]; PSMD12 (BioGRID) [PMID 35271311]; PSMD13 (BioGRID) [PMID 28276505]; PSMD14 (BioGRID) [PMID 28276505, 28821611, 35530310]; PSMD2 (BioGRID) [PMID 28276505]; PSMD3 (BioGRID) [PMID 28276505]; PSMD4 (BioGRID) [PMID 28276505]; PSMD6 (BioGRID) [PMID 28276505, 35271311]; PSMD7 (BioGRID) [PMID 19615732, 26186194, 28276505]; PTCH1 (BioGRID) [PMID 26885983]; PTCH2 (BioGRID) [PMID 28276505]; RABL6 (BioGRID) [PMID 35831314]; RAE1 (BioGRID) [PMID 28276505]; RALY (BioGRID) [PMID 32671073]; RANGAP1 (DIP) [PMID 21209336]; RARA (BioGRID) [PMID 23402259]; RBBP4 (BioGRID) [PMID 35831314]; RBBP7 (BioGRID) [PMID 35831314]; RBCK1 (BioGRID) [PMID 23105109].
USP15 interacts with RBM12B (BioGRID) [PMID 33378683]; RBM14 (BioGRID) [PMID 32671073]; RBM25 (BioGRID) [PMID 35831314]; RC3H1 (BioGRID) [PMID 30209976]; RCOR1 (BioGRID) [PMID 35831314]; RECQL4 (BioGRID) [PMID 29229926]; RELCH (IntAct/BioGRID) [PMID 27173435]; RHBDF2 (BioGRID) [PMID 31952546]; RHPN1 (IntAct/BioGRID) [PMID 28514442, 33961781]; RIGI (BioGRID) [PMID 26061460]; RIPK1 (BioGRID) [PMID 31903660]; RMDN3 (BioGRID) [PMID 29299163]; RNF126 (BioGRID) [PMID 23105109]; RNF144B (BioGRID) [PMID 23105109]; RNF19B (IntAct/BioGRID) [PMID 28514442, 33961781]; RNF20 (DIP/BioGRID) [PMID 21209336, 24526689, 33961781]; RNF213 (BioGRID) [PMID 28276505]; RNF26 (BioGRID) [PMID 27368102]; RNF40 (IntAct/BioGRID) [PMID 19615732, 24526689, 28276505, 33961781]; RNF43 (BioGRID) [PMID 35676246]; RO60 (BioGRID) [PMID 35831314]; RORC (BioGRID) [PMID 27430721]; RPL10A (BioGRID) [PMID 32671073, 33378683]; RPL13A (BioGRID) [PMID 32671073]; RPL15 (BioGRID) [PMID 33378683].
USP15 interacts with RPL18 (BioGRID) [PMID 33378683]; RPL18A (BioGRID) [PMID 33378683]; RPL19 (BioGRID) [PMID 33378683]; RPL23A (BioGRID) [PMID 32671073]; RPL26 (BioGRID) [PMID 33378683]; RPL28 (BioGRID) [PMID 32671073]; RPL31 (BioGRID) [PMID 33378683]; RPL35A (BioGRID) [PMID 33378683]; RPL36 (BioGRID) [PMID 33378683]; RPL37A (BioGRID) [PMID 33378683]; RPS11 (BioGRID) [PMID 32671073]; RPS19 (BioGRID) [PMID 35831314]; RPS2 (BioGRID) [PMID 33378683]; RPS27A (DIP) [PMID 21209336]; RPS3A (BioGRID) [PMID 35831314]; RPS4X (BioGRID) [PMID 32671073]; RPS9 (BioGRID) [PMID 33378683]; RTCB (BioGRID) [PMID 28276505]; RTRAF (BioGRID) [PMID 28276505]; RUVBL1 (BioGRID) [PMID 35831314]; RUVBL2 (BioGRID) [PMID 35831314]; S100A8 (BioGRID) [PMID 31952546]; S100A9 (BioGRID) [PMID 31952546]; SARS2 (BioGRID) [PMID 28276505, 33961781]; SART3 (IntAct/BioGRID) [PMID 19615732, 24526689, 24984263, 27060135, 27255711, 28088760 and 6 more].
USP15 interacts with SBNO1 (IntAct/BioGRID) [PMID 27173435]; SEL1L (IntAct) [PMID 31477895]; SELENBP1 (IntAct/BioGRID) [PMID 19615732]; SELENOF (BioGRID) [PMID 31952546]; SEM1 (IntAct/BioGRID) [PMID 24811749, 35271311]; SENP3 (BioGRID) [PMID 22626734]; SENP8 (BioGRID) [PMID 22626734]; SERBP1 (DIP) [PMID 21209336]; SGTB (IntAct/BioGRID) [PMID 26496610]; SHC1 (BioGRID) [PMID 19380743]; SIRT6 (BioGRID) [PMID 34244565]; SKP1 (BioGRID) [PMID 28276505]; SLC25A5 (BioGRID) [PMID 28276505]; SMAD1 (BioGRID) [PMID 21947082, 22344298]; SMAD2 (BioGRID) [PMID 21947082, 22344298, 26455393, 36213818]; SMAD3 (BioGRID) [PMID 21947082, 22344298, 26455393, 36213818]; SMAD4 (BioGRID) [PMID 21947082, 22344298, 30980801, 36213818]; SMAD6 (BioGRID) [PMID 24850914]; SMAD7 (BioGRID) [PMID 22344298, 30980801, 36213818]; SMARCA5 (BioGRID) [PMID 35831314]; SMARCC1 (BioGRID) [PMID 35831314]; SMARCC2 (BioGRID) [PMID 35831314]; SMC1A (IntAct/BioGRID) [PMID 27173435]; SMC2 (BioGRID) [PMID 35831314]; SMC3 (IntAct/BioGRID) [PMID 27173435].
USP15 interacts with SMC4 (BioGRID) [PMID 35831314]; SMN1 (BioGRID) [PMID 33378683]; SMN2 (BioGRID) [PMID 33378683]; SMURF1 (BioGRID) [PMID 23184937]; SMURF2 (BioGRID) [PMID 22344298, 26435193]; SNAI1 (BioGRID) [PMID 29331416]; SNRNP40 (BioGRID) [PMID 35831314]; SNRNP70 (BioGRID) [PMID 35831314]; SNU13 (BioGRID) [PMID 28276505]; SNUPN (BioGRID) [PMID 26186194]; SNX27 (BioGRID) [PMID 34315543]; SORT1 (IntAct/BioGRID) [PMID 26496610]; SOX2 (IntAct/BioGRID) [PMID 23667531]; SOX4 (IntAct/BioGRID) [PMID 27173435]; SPAG9 (IntAct/BioGRID) [PMID 27173435, 35831314]; SPDL1 (IntAct/BioGRID) [PMID 25416956, 33961781]; SPRED1 (IntAct) [PMID 32814053]; SPRYD3 (BioGRID) [PMID 28276505]; SRSF1 (BioGRID) [PMID 32671073]; SSB (BioGRID) [PMID 28276505]; STAM (BioGRID) [PMID 22626734]; STK33 (BioGRID) [PMID 22451720]; STN1 (IntAct/BioGRID) [PMID 26186194, 28514442, 33961781]; STOML2 (BioGRID) [PMID 28276505]; STRIP1 (BioGRID) [PMID 29299163].
USP15 interacts with STRN (BioGRID) [PMID 29299163]; STRN3 (BioGRID) [PMID 29299163]; STRN4 (BioGRID) [PMID 29299163]; SYVN1 (IntAct/BioGRID) [PMID 31477895]; TAB1 (BioGRID) [PMID 31903660]; TAB2 (BioGRID) [PMID 31903660]; TAB3 (BioGRID) [PMID 31903660]; TAF15 (BioGRID) [PMID 33378683]; TAFAZZIN (BioGRID) [PMID 36635430]; TAOK3 (IntAct/BioGRID) [PMID 32707033]; TBK1 (BioGRID) [PMID 32814047, 36342281]; TBR1 (BioGRID) [PMID 30980801]; TCEAL2 (BioGRID) [PMID 33961781]; TCEAL4 (IntAct/BioGRID) [PMID 26496610]; TERF2 (BioGRID) [PMID 20811636]; TEX11 (IntAct/BioGRID) [PMID 32296183]; TFAP4 (BioGRID) [PMID 31952546]; TGFBR1 (BioGRID) [PMID 22344298, 23973329, 24850914, 34546211]; TGOLN2 (BioGRID) [PMID 35696571]; TIFAB (IntAct) [PMID 32101751]; TIPARP (BioGRID) [PMID 35439318]; TJP1 (BioGRID) [PMID 35831314]; TMEM132A (IntAct/BioGRID) [PMID 26496610]; TNPO1 (BioGRID) [PMID 35831314]; TOP2A (BioGRID) [PMID 36065190].
USP15 interacts with TP53 (BioGRID) [PMID 27893708]; TPM3 (BioGRID) [PMID 35831314]; TRAF4 (BioGRID) [PMID 23973329]; TRAF6 (BioGRID) [PMID 20622874, 31903660]; TRAJ56 (BioGRID) [PMID 31952546]; TRIM11 (BioGRID) [PMID 29581427]; TRIM17 (BioGRID) [PMID 23105109]; TRIM21 (IntAct/BioGRID) [PMID 23105109, 25416956]; TRIM25 (BioGRID) [PMID 24399297]; TRIM27 (BioGRID) [PMID 28276505, 33961781]; TRIM46 (BioGRID) [PMID 23105109]; TRIM5 (BioGRID) [PMID 23105109]; TRIM54 (BioGRID) [PMID 22626734]; TRIM63 (BioGRID) [PMID 22626734]; TRIM67 (BioGRID) [PMID 36215168]; TRIM74 (BioGRID) [PMID 23105109]; TRPV5 (BioGRID) [PMID 26186194]; TSR1 (BioGRID) [PMID 35831314]; TUBA1A (BioGRID) [PMID 31952546, 35831314]; TUBA1B (BioGRID) [PMID 35831314]; TUBB4B (BioGRID) [PMID 35831314]; TUT1 (IntAct/BioGRID) [PMID 19615732, 28276505, 32839293, 33961781]; U2AF2 (BioGRID) [PMID 35831314]; UBA52 (DIP) [PMID 21209336]; UBB (DIP) [PMID 21209336].
USP15 interacts with UBC (IntAct/DIP/BioGRID) [PMID 16005295, 19373254, 20622874, 21209336, 22626734, 24850914 and 11 more]; UBE2E2 (IntAct/BioGRID) [PMID 28514442, 33961781]; UBE2E3 (IntAct/BioGRID) [PMID 28514442, 33961781]; UBE2G2 (IntAct/BioGRID) [PMID 17353931]; UBE2M (BioGRID) [PMID 28581483]; UBE2R2 (BioGRID) [PMID 35831314]; UBE2S (BioGRID) [PMID 20622874, 32814047]; UBR1 (BioGRID) [PMID 35831314]; UCHL1 (BioGRID) [PMID 22626734]; UCHL3 (BioGRID) [PMID 22626734]; UCHL5 (BioGRID) [PMID 34761751]; UGP2 (BioGRID) [PMID 22863883]; URM1 (IntAct/DIP) [PMID 21209336]; USP10 (BioGRID) [PMID 22939629]; USP11 (BioGRID) [PMID 19615732, 28276505, 29299163, 33378683]; USP14 (BioGRID) [PMID 22626734, 29581427, 30425250, 31740976]; USP2 (BioGRID) [PMID 31477895]; USP20 (BioGRID) [PMID 22626734]; USP21 (BioGRID) [PMID 22626734]; USP28 (BioGRID) [PMID 22626734]; USP32 (BioGRID) [PMID 28276505]; USP33 (BioGRID) [PMID 22626734]; USP4 (BioGRID) [PMID 22626734, 22706160, 28088760, 29299163, 33378683, 33961781]; USP47 (DIP/BioGRID) [PMID 21209336, 35831314]; USP51 (BioGRID) [PMID 22626734].
USP15 interacts with USP7 (BioGRID) [PMID 22626734, 28276505]; USP8 (BioGRID) [PMID 22626734]; VARS1 (BioGRID) [PMID 35831314]; VCP (BioGRID) [PMID 34583995, 35831314]; VDAC3 (BioGRID) [PMID 28276505]; VIM (BioGRID) [PMID 31952546]; VIRMA (BioGRID) [PMID 29507755]; VSIG8 (IntAct/BioGRID) [PMID 19615732]; WAPL (BioGRID) [PMID 22939629]; WEE1 (IntAct/BioGRID) [PMID 27173435]; WWP2 (BioGRID) [PMID 25071155, 31048545]; XDH (BioGRID) [PMID 31578733]; XPC (BioGRID) [PMID 35831314]; XXYLT1 (BioGRID) [PMID 33961781]; YAP1 (BioGRID) [PMID 25796446, 36635430]; YOD1 (BioGRID) [PMID 22626734]; ZC3H13 (BioGRID) [PMID 22939629]; ZDHHC5 (IntAct) [PMID 31402609]; ZMYM2 (BioGRID) [PMID 22939629]; ZRANB1 (BioGRID) [PMID 35944360].